Disease: T-cell non-Hodgkin lymphoma
Species: Rattus norvegicus
Database: Alliance of Genome Resources disease annotations
Description: A non-Hodgkin lymphoma of T-cell lineage.
Identifier: DOID:0081312
Synonyms: T-Cell Lymphoma; T-Cell Lymphomas
Parent terms: is a non-Hodgkin lymphoma
Child terms with annotated genes: mature T-cell and NK-cell lymphoma (24); anaplastic large cell lymphoma (2); peripheral T-cell lymphoma (16); nasal type extranodal NK/T-cell lymphoma (7); T-cell acute lymphoblastic leukemia (43); acute biphenotypic leukemia (1)
Evidence codes: IAGP association of genotype and phenotype; IEA electronic annotation

Associated genes (9):
- Cdkn1a (cyclin-dependent kinase inhibitor 1A): marker via orthology, IEA based on CDKN1A (Hsa)
- Fgfr1 (Fibroblast growth factor receptor 1): implicated via orthology, IEA based on FGFR1 (Hsa)
- Ier3 (immediate early response 3): implicated via orthology, IEA based on IER3 (Hsa)
- Jak3 (Janus kinase 3): implicated via orthology, IEA based on JAK3 (Hsa)
- Kdm2b (lysine demethylase 2B): implicated, IAGP PMID:18250326
- Setd2 (SET domain containing 2, histone lysine methyltransferase): implicated via orthology, IEA based on SETD2 (Hsa)
- Tcl1a (Tcl1 family Akt coactivator A): implicated via orthology, IEA based on TCL1A (Hsa)
- Tmem260 (transmembrane protein 260): implicated via orthology, IEA based on TMEM260 (Hsa)
- Tp53 (tumor protein p53): marker via orthology, IEA based on TP53 (Hsa)

Further genes annotated to more specific terms (62):
Abcb1a, Abcb1b, Akr1c1, Akr1c12l1, Akr1c13, Akr1c14, Akr1c19, Akr1c3, Akr1c3l1, Card11, Ccl20, Ccl26, Ccr6, Cd163, Cd274, Cd68, Cd80, Cd86, Cdkn2a, Cdkn2b, Clu, Cntn2, Cxcr4, Dnmt3a, Dot1l,
Fas, Foxp3, Gpx3, H19, Havcr2, Hif1a, Hmga1, Il10, Il18, Il4, Il5, Il6, Irf4, Jak1, Junb, Lyl1, Myb, Nbn, Notch1, Nup98, Pdgfra, Phf6, Prdm1, Rc3h1, Rpl10,
Rpl10-ps14, Rpl10l, Rpl11, Rpl5, RT1-B, RT1-Bb, Sod2, Stat3, Stat4, Tal2, Tlx1, Zeb2
